# GO0005916 fascia adherens

Organism: Mus musculus
Source: miEAA, miRWalk GO mature

microRNAs (11):
- mmu-miR-17-5p
- mmu-miR-181a-5p
- mmu-miR-19b-3p
- mmu-miR-1a-3p
- mmu-miR-200a-3p
- mmu-miR-206-3p
- mmu-miR-324-3p
- mmu-miR-425-5p
- mmu-miR-541-5p
- mmu-miR-7b-5p
- mmu-miR-9-5p
